# histone H4K16 deacetylase activity, NAD-dependent

Organism: Gallus gallus
Source: Gene Ontology annotations
Aspect: molecular function
Evidence codes: IBA biological aspect of ancestor; IEA electronic annotation

Catalysis of the reaction: histone H4 N6-acetyl-L-lysine (position 16) + NAD+ + H2O = histone H4 L-lysine (position 16) + 2''-O-acetyl-ADP-D-ribose + nicotinamide. This reaction transfers an acetyl group attached to a lysine residue in H4K16 to NAD, producing nicotinamide.

Genes annotated directly (2):
- SIRT2 (sirtuin 2): enables, IEA
- SIRT1 (sirtuin 1): enables, IBA; IEA

Identifier: GO:0046970
Synonyms: NAD-dependent histone deacetylase activity (H4-K16 specific); NAD-dependent histone H4-K16 deacetylase activity; NAD-dependent histone H4K16 deacetylase activity
Parent terms: is a histone deacetylase activity, NAD-dependent; is a histone H4K deacetylase activity
